# positive regulation of protein binding (GO:0032092)

Organism: Rattus norvegicus
Source: miEAA, GO Annotations indirect mature

microRNAs (6):
- rno-miR-1-3p
- rno-miR-21-5p
- rno-miR-17-5p
- rno-let-7d-5p
- rno-miR-133b-5p
- rno-miR-195-5p
